Gene list: Reflex Epilepsy, Audiogenic
Species: Homo sapiens
Database: Harmonizome dataset DisGeNET Gene-Disease Associations
Link: https://www.disgenet.org/browser/0/1/0/C0751791
Set type: disease
Association: gene-disease associations curated from genetic association studies
Measurement: genetic association by data aggregation from genome-wide association and other genetic association studies

Genes (29):
- GALR2 (galanin receptor 2)
- SCLY (selenocysteine lyase)
- HTR2C (5-hydroxytryptamine receptor 2C)
- JAG1 (jagged canonical Notch ligand 1)
- ADCY1 (adenylate cyclase 1)
- THBS1 (thrombospondin 1)
- ADGRV1 (adhesion G protein-coupled receptor V1)
- THBS2 (thrombospondin 2)
- EGR2 (early growth response 2)
- KCNMA1 (potassium calcium-activated channel subfamily M alpha 1)
- SYN1 (synapsin I)
- GAD2 (glutamate decarboxylase 2)
- AHR (aryl hydrocarbon receptor)
- SELENOP (selenoprotein P)
- RPS19 (ribosomal protein S19)
- GIPC3 (GIPC PDZ domain containing family member 3)
- PRSS55 (serine protease 55)
- GALR1 (galanin receptor 1)
- SLC17A6 (solute carrier family 17 member 6)
- FMR1 (fragile X messenger ribonucleoprotein 1)
- CRISP2 (cysteine rich secretory protein 2)
- NUDT11 (nudix hydrolase 11)
- AGPAT1 (1-acylglycerol-3-phosphate O-acyltransferase 1)
- EGR3 (early growth response 3)
- BACE2 (beta-secretase 2)
- SPZ1 (spermatogenic leucine zipper 1)
- TRPV1 (transient receptor potential cation channel subfamily V member 1)
- PC (pyruvate carboxylase)
- MAPK3 (mitogen-activated protein kinase 3)
